Organism: Homo sapiens
Source: Enrichr library Rummagene signatures
Set type: gene sets mined from supplementary tables of open-access papers
Resource: https://rummagene.com/

Labelled down (19):
- ANXA2 (annexin A2)
- ACAT2 (acetyl-CoA acetyltransferase 2)
- ITGA6 (integrin subunit alpha 6)
- ANXA2P2 (annexin A2 pseudogene 2)
- ADAMTS9 (ADAM metallopeptidase with thrombospondin type 1 motif 9)
- TMSB4X (thymosin beta 4 X-linked)
- JAG1 (jagged canonical Notch ligand 1)
- TIMP1 (TIMP metallopeptidase inhibitor 1)
- OSBPL7 (oxysterol binding protein like 7)
- LOXL3 (lysyl oxidase like 3)
- HMGCS1 (3-hydroxy-3-methylglutaryl-CoA synthase 1)
- RBP4 (retinol binding protein 4)
- ADAM12 (ADAM metallopeptidase domain 12)
- CST3 (cystatin C)
- SULF2 (sulfatase 2)
- COL5A2 (collagen type V alpha 2 chain)
- LOX (lysyl oxidase)
- AGT (angiotensinogen)
- PSMD14 (proteasome 26S subunit, non-ATPase 14)

Gene list: PMC9538974-JCB 202111137 TableS3.xlsx-AD16 EX527 Down Genes GO BP-Unnamed 37
Study: PMC9538974
